Relations of Homo sapiens IL9 in curated interaction databases, through Pathway Commons

IL9 interacts with ATF2 (BIND) [PMID 15546613]; CDC6 (BIND) [PMID 16109380]; CSNK2A1 (BIND) [PMID 15893730]; CSNK2B (BIND) [PMID 15893730]; CTDP1 (BIND) [PMID 15893730]; DR1 (BIND) [PMID 15893730]; DRAP1 (BIND) [PMID 15893730]; E2F1 (BIND) [PMID 15706352]; E2F2 (BIND) [PMID 15706352]; E2F3 (BIND) [PMID 15706352]; E2F4 (BIND) [PMID 11799067, 15525513, 15706352, 15782160]; ERCC3 (BIND) [PMID 15893730]; FOXM1 (BIND) [PMID 15654331]; GTF2F1 (BIND) [PMID 15893730]; HDLBP (BioGRID) [PMID 36244648]; IL9R (DIP/HPRD) [PMID 1376929, 7718508, 9261146, 11588013]; JUN (BIND) [PMID 15546613]; KDM5A (BIND) [PMID 15949438]; MCM5 (BIND) [PMID 16109380]; MED23 (BIND) [PMID 15893730]; MYC (BIND) [PMID 15944709]; ORC1 (BIND) [PMID 16109380]; ORC2 (BIND) [PMID 16109380]; ORC4 (BIND) [PMID 16109380]; POLR2A (BIND) [PMID 15899964].
IL9 interacts with POLR2D (BIND) [PMID 15893730]; RB1 (BIND) [PMID 15949438]; RBL2 (BIND) [PMID 15525513, 15949438]; RHOBTB1 (BIND) [PMID 15949438]; S100P (BioGRID) [PMID 36233301]; SMAD4 (IntAct) [PMID 33179750]; SNTA1 (BioGRID) [PMID 15123239]; STAT5A (BIND) [PMID 15735688]; SUB1 (BIND) [PMID 15893730]; TAF1 (BIND) [PMID 15899964]; TBP (BIND) [PMID 15893730].